# PMC3778395 F1

Organism: Homo sapiens
Source: Enrichr library PFOCR Pathways 2023
Set type: genes read from a pathway figure of a published paper
Resource: https://pfocr.wikipathways.org/

Genes (9):
UROD, CPOX, PPOX, ALAD, UROS, POR, PRX, HMBS, FECH

Study: PMC3778395
